Organism: Homo sapiens
Source: Harmonizome dataset DisGeNET Gene-Disease Associations
Set type: disease
Association: gene-disease associations curated from genetic association studies
Measurement: genetic association by data aggregation from genome-wide association and other genetic association studies

Genes (182):
UMOD SLC40A1 MTTP SHLD2 MLXIPL CYP2E1 CUX2 GCKR NRBP1 TRIM54 H2AC4 SPTA1 ALPK1 ACVR2A TPST1 CLCNKB KAT5 ALDH2 PFKM SCGN KRTCAP3 ALX4 MLXIP IL1RN QRICH2
SLC22A11 ZSCAN31 SLC4A1AP BABAM2 SNX17 H4C3 TRIM46 TNF H2BC4 PRPS1 H1-2 ORC4 GPN1 XDH NIPAL1 H2AC6 INSR FSTL4 ABCC8 BDKRB2 IGF1R CXCL8 ZNF512 SLC17A4 H1-6
RNASEH2C BCL7B SLC22A7 SLC16A9 ADIPOQ OVOL1 NR2C2 RNF115 BCL2 S100A9 IL1B GTF3C2 SLC37A4 ATP1A4 CRIP3 CFTR HLF MRPL33 FAM53A WDR1 KCNQ1 RREB1 TGFB1 CNIH2 IL33
PDZK1 ATXN2 PYGM FNDC4 A1CF SLC2A9 R3HDM2 ABCC9 CARD8 SLC17A1 SLC5A6 MEPE PDE1C HNF1B AP5B1 NUDT17 SFMBT1 POLR3C PPM1G ZNF513 IL18 RAB27B ZMYM6 CRP HFE
SLC12A3 HNF4G INHBC RBFOX1 POMC NXPH4 ABCG1 NRXN2 MAP3K7 IFT172 MAPK6 BAIAP2 WNT5B HGF UBE2Q2 MPV17 ALDH16A1 H3C2 FRK FGFR2 HPRT1 ANK1 JAZF1 CARMIL1 ZNF518B
PTPRD SLC4A1 MT1B ALDH1A2 SPATA31H1 APOE ABCA1 RARB NALCN G6PC1 PRKCA H4C2 MACROD1 SH2B3 MUC1 PRKG2 PPARD EPB42 SLC17A3 INHBE DARS2 BCAS3 SPTB SEC61A1 FBXO22
SPP1 TBL2 IL4 CCL2 PRKAG2 H2AC1 MUC22 HNF1A MAP3K11 SIRT1 CYP2C8 SLC22A1 ABCG2 SLC13A3 MAP4K2 IL6 BAZ1B TRIM38 PKD2 CD160 CXCL16 H2BC1 LHFPL3 SLC22A12 CLNK
SLC17A2 VDR HLA-B LRP6 NRG4 CD14 CNTN5

Gene set: Gout
Hereditary metabolic disorder characterized by recurrent acute arthritis, hyperuricemia and deposition of sodium urate in and around the joints, sometimes with formation of uric acid calculi. (Experimental Factor Ontology, EFO_0004274)
Link: https://www.disgenet.org/browser/0/1/0/C0018099
